ALX4 (ALX homeobox 4)
Homo sapiens, ChEA3 tissue library, skin

Content: genes co-expressed with the factor in samples of this tissue

Co-expressed genes (300):
RASA4DP, TNN, CSN1S1, LALBA, CTD-2545G14.2, ZNF736P8Y, IGKV2OR22-4, REXO1L3P, RP5-892F13.2, RP11-348M3.2, RP3-425P12.4, RP11-551G24.3, OR13C9, PRR13P3, RP11-809N8.6, CSN3, POM121L8P, PBX2P1, FXYD6-FXYD2, H1-8, DLK1, PTX4, KB-1592A4.16, VEGFD, IGHV1OR15-2,
C4A, ATP8A2P1, BNIP3P41, ELOA2, RP11-195E2.1, FGF16, NF1P5, RP11-831F12.3, EEF1A1P6, ZDHHC20P4, ECEL1, DDX39B, EGFLAM, NPY2R, RP11-78F17.3, CYP2T3P, RP11-40A7.2, OR7E125P, ST6GALNAC4P1, ACTG1P4, RP13-210D15.4, KDM4E, BRD7P2, RP11-468E2.6, EMILIN1,
RP11-12M9.3, NRG2, EMILIN2, AL049829.1, DCHS1, RP1-203P18.1, TMEM240, FKBP10, SLC22A8, PGR, BRAT1, NID1, GNL3, MRC2, GHRHR, HSPA12B, CH507-396I9.7, PCDHGB5, CTD-2228K2.1, ZNF209P, AC006033.22, LONRF2, IGF1, VN1R53P, SYNDIG1,
FTH1P7, RP11-126F18.2, COL5A2, CCNL1, PADI2, RP11-342M1.6, LRP5, UBAP2L, MMP23A, EBF4, IGHA2, FCGR2A, CLEC11A, ADGRB2, SDF4, LAMA2, RP11-565P22.6, EVA1B, CHPF2, ARHGEF25, OBP2B, COL6A1, OR6F1, KCNA1, COL6A2,
CUL7, LRP1, ANXA6, COL6A3, ANPEP, HIC1, RP11-317B7.2, UBAP2, CALY, RP11-478B9.3, RP11-58A17.2, RACK1, RCN3, COL1A2, TRIOBP, AL513122.1, RP11-440D17.6, SETSIP, ADGRA2, RNF40, EEF1A1P4, MBTPS1, RPL7A, TSPAN9, SCYL1,
TLN1, CD99L2, MAGED1, NHERF2, ICAM5, MEGF8, ADCY9, MKRN4P, LAMB2, RRBP1, DKK3, OS9, PENK, COL5A1, ADCY6, SERPINH1, HAPLN2, KCNB2, RP5-1053E7.3, FAT4, FXYD1, SLC39A7, RP11-193I22.2, TAOK2, TCAF1P1,
ALG1L15P, SLC26A3, RP11-119H12.4, CTC-455F18.3, FREM1, RBMX, ZC3H7B, RP11-701H24.9, NOP56, IGFBP5, TMEM121, MAGED4, PLXND1, EFEMP2, TMEM107, PLOD1, HDLBP, LOXL2, FAM168A, KIF7, RPL13, PTK7, RPS10-NUDT3, CCAR1, OR52E8,
LTBP3, ECE1, EVC, SEC61A1, COPA, LAMC1, TEKT5, TFF1, STAB2, FBLN2, P4HB, PRKACA, POFUT2, EXT2, HLA-DRB6, TBC1D2B, TPCN1, MAGED2, NFATC4, AMOT, ZNF75A, EFHD1, LOXL1, RP11-216L13.17, PKN1,
PDGFRB, TRIL, PBXIP1, FTH1P24, PIP5K1C, CNTNAP1, HSPA1B, HMX1, ZNF703, GPSM1, AMIGO1, PCOLCE, P3H3, EXOC7, SLC38A10, FZR1, ABCA2, LRP3, RP11-178H8.3, RPL14P1, SNPH, APBB1, PPP1R9B, ATP5F1AP2, ZER1,
BLTP3A, COL5A3, TAC1, KANK2, CALM3, VASN, ATP8B2, WBP1, BCORL1, GGT7, GDI1, SETP5, MYBPH, COL16A1, PLD3, RABGGTB, CD248, RHOXF1P3, PLXNB2, SNHG32, RAB3IL1, IRF2BP1, FAM50A, RP11-578F21.10, RP11-159J3.1,
CH507-9B2.1, AP2A2, RP6-24A23.6, FBLN1, E2F6P4, KCNJ8, DOCK1, SMYD1, ASTN1, SCARF2, FHP1, COL14A1, NUCB1, COL15A1, KISS1, CERCAM, PI4KA, AC055876.1, TGFB1, EEF1A1P11, RP11-433A19.2, DNASE1L1, PDGFRL, REPIN1, NLGN2,
LMF2, CD151, AC092568.1, TP53I13, POU4F1, MEGF6, EEF1A1P5, IRS4, RCN1P2, VEZF1P1, PHOSPHO1, MAN2B2, IDUA, BDKRB2, NOMO3, CDX2, LY6E, AEBP1, GBF1, DUSP15, PRKCSH, ATP6V0CP3, LBX1, ZCCHC24, PAM
